mitral valve morphogenesis (GO:0003183)
Homo sapiens, miEAA, GO Annotations indirect mature

microRNAs (404):
hsa-let-7b-5p, hsa-let-7c-5p, hsa-miR-100-3p, hsa-miR-100-5p, hsa-miR-103a-2-5p, hsa-miR-103a-3p, hsa-miR-106a-5p, hsa-miR-106b-5p, hsa-miR-107, hsa-miR-1193, hsa-miR-1197, hsa-miR-1207-3p, hsa-miR-122b-3p, hsa-miR-1237-3p, hsa-miR-1238-3p, hsa-miR-124-3p, hsa-miR-1246, hsa-miR-1247-3p, hsa-miR-1251-5p, hsa-miR-1252-5p, hsa-miR-1253, hsa-miR-125b-1-3p, hsa-miR-1264, hsa-miR-1267, hsa-miR-1277-5p,
hsa-miR-1279, hsa-miR-128-3p, hsa-miR-1281, hsa-miR-1283, hsa-miR-1287-3p, hsa-miR-129-1-3p, hsa-miR-129-2-3p, hsa-miR-129-5p, hsa-miR-1292-5p, hsa-miR-1297, hsa-miR-1304-3p, hsa-miR-1305, hsa-miR-130a-3p, hsa-miR-130b-3p, hsa-miR-132-3p, hsa-miR-133a-3p, hsa-miR-134-5p, hsa-miR-1343-3p, hsa-miR-1343-5p, hsa-miR-135a-5p, hsa-miR-135b-5p, hsa-miR-138-5p, hsa-miR-139-3p, hsa-miR-140-5p, hsa-miR-1468-3p,
hsa-miR-148a-3p, hsa-miR-148b-3p, hsa-miR-151a-5p, hsa-miR-153-3p, hsa-miR-15a-5p, hsa-miR-15b-5p, hsa-miR-16-5p, hsa-miR-17-5p, hsa-miR-181a-5p, hsa-miR-181b-5p, hsa-miR-181c-5p, hsa-miR-181d-5p, hsa-miR-185-3p, hsa-miR-185-5p, hsa-miR-186-5p, hsa-miR-187-5p, hsa-miR-190a-3p, hsa-miR-191-5p, hsa-miR-1913, hsa-miR-192-5p, hsa-miR-195-5p, hsa-miR-197-3p, hsa-miR-1972, hsa-miR-1976, hsa-miR-19a-3p,
hsa-miR-19b-3p, hsa-miR-200c-3p, hsa-miR-203a-3p, hsa-miR-203a-5p, hsa-miR-204-5p, hsa-miR-208a-3p, hsa-miR-208b-3p, hsa-miR-20a-5p, hsa-miR-20b-5p, hsa-miR-21-3p, hsa-miR-21-5p, hsa-miR-211-5p, hsa-miR-212-3p, hsa-miR-215-5p, hsa-miR-218-5p, hsa-miR-223-5p, hsa-miR-2278, hsa-miR-2392, hsa-miR-23a-5p, hsa-miR-23b-5p, hsa-miR-25-3p, hsa-miR-2681-5p, hsa-miR-26a-5p, hsa-miR-26b-5p, hsa-miR-27a-3p,
hsa-miR-27b-3p, hsa-miR-299-5p, hsa-miR-29a-5p, hsa-miR-301a-3p, hsa-miR-301b-3p, hsa-miR-302b-5p, hsa-miR-302c-3p, hsa-miR-302d-5p, hsa-miR-302f, hsa-miR-3065-5p, hsa-miR-30a-5p, hsa-miR-30b-5p, hsa-miR-30c-1-3p, hsa-miR-30c-2-3p, hsa-miR-30c-5p, hsa-miR-30d-5p, hsa-miR-30e-5p, hsa-miR-31-5p, hsa-miR-3118, hsa-miR-3123, hsa-miR-3124-3p, hsa-miR-3127-3p, hsa-miR-3133, hsa-miR-3134, hsa-miR-3140-3p,
hsa-miR-3148, hsa-miR-3150a-3p, hsa-miR-3153, hsa-miR-3158-5p, hsa-miR-3163, hsa-miR-3164, hsa-miR-3169, hsa-miR-3175, hsa-miR-3187-3p, hsa-miR-3189-5p, hsa-miR-3192-3p, hsa-miR-32-5p, hsa-miR-324-3p, hsa-miR-335-5p, hsa-miR-338-3p, hsa-miR-340-5p, hsa-miR-34a-3p, hsa-miR-34a-5p, hsa-miR-34b-5p, hsa-miR-34c-3p, hsa-miR-3529-3p, hsa-miR-3613-3p, hsa-miR-3615, hsa-miR-3616-5p, hsa-miR-3617-5p,
hsa-miR-3618, hsa-miR-3622b-5p, hsa-miR-363-3p, hsa-miR-3658, hsa-miR-365a-3p, hsa-miR-3662, hsa-miR-3666, hsa-miR-367-3p, hsa-miR-3689d, hsa-miR-369-3p, hsa-miR-3714, hsa-miR-374a-3p, hsa-miR-377-5p, hsa-miR-384, hsa-miR-3920, hsa-miR-424-5p, hsa-miR-4276, hsa-miR-4278, hsa-miR-4279, hsa-miR-4287, hsa-miR-4295, hsa-miR-4306, hsa-miR-4307, hsa-miR-431-5p, hsa-miR-4310,
hsa-miR-4315, hsa-miR-432-3p, hsa-miR-4428, hsa-miR-4434, hsa-miR-4435, hsa-miR-4465, hsa-miR-4470, hsa-miR-4475, hsa-miR-4484, hsa-miR-4485-5p, hsa-miR-4496, hsa-miR-4501, hsa-miR-450b-3p, hsa-miR-4516, hsa-miR-452-5p, hsa-miR-4521, hsa-miR-4531, hsa-miR-454-3p, hsa-miR-455-3p, hsa-miR-4638-3p, hsa-miR-4644, hsa-miR-4650-5p, hsa-miR-4656, hsa-miR-4659a-5p, hsa-miR-4659b-5p,
hsa-miR-4667-5p, hsa-miR-4668-5p, hsa-miR-4671-3p, hsa-miR-4676-3p, hsa-miR-4685-3p, hsa-miR-4687-5p, hsa-miR-4688, hsa-miR-4691-5p, hsa-miR-4693-5p, hsa-miR-4695-3p, hsa-miR-4700-5p, hsa-miR-4701-5p, hsa-miR-4713-3p, hsa-miR-4716-5p, hsa-miR-4720-5p, hsa-miR-4722-3p, hsa-miR-4755-5p, hsa-miR-4758-3p, hsa-miR-4762-3p, hsa-miR-4772-3p, hsa-miR-4776-3p, hsa-miR-4790-3p, hsa-miR-4790-5p, hsa-miR-4794, hsa-miR-4795-5p,
hsa-miR-4799-3p, hsa-miR-4802-3p, hsa-miR-489-3p, hsa-miR-490-5p, hsa-miR-497-5p, hsa-miR-499a-3p, hsa-miR-499a-5p, hsa-miR-499b-3p, hsa-miR-5006-3p, hsa-miR-5011-5p, hsa-miR-504-3p, hsa-miR-510-3p, hsa-miR-511-3p, hsa-miR-512-3p, hsa-miR-5190, hsa-miR-5197-3p, hsa-miR-519a-3p, hsa-miR-519b-3p, hsa-miR-519c-3p, hsa-miR-519d-3p, hsa-miR-520h, hsa-miR-526b-3p, hsa-miR-539-5p, hsa-miR-541-3p, hsa-miR-548a-3p,
hsa-miR-548ac, hsa-miR-548ae-3p, hsa-miR-548ah-3p, hsa-miR-548aj-3p, hsa-miR-548aj-5p, hsa-miR-548am-3p, hsa-miR-548an, hsa-miR-548aq-3p, hsa-miR-548ar-3p, hsa-miR-548aw, hsa-miR-548az-3p, hsa-miR-548az-5p, hsa-miR-548bb-3p, hsa-miR-548c-3p, hsa-miR-548d-3p, hsa-miR-548e-3p, hsa-miR-548f-3p, hsa-miR-548f-5p, hsa-miR-548g-5p, hsa-miR-548h-3p, hsa-miR-548j-3p, hsa-miR-548l, hsa-miR-548n, hsa-miR-548s, hsa-miR-548t-5p,
hsa-miR-548x-3p, hsa-miR-548x-5p, hsa-miR-548z, hsa-miR-550b-3p, hsa-miR-555, hsa-miR-5571-3p, hsa-miR-5571-5p, hsa-miR-5582-3p, hsa-miR-5584-5p, hsa-miR-5585-3p, hsa-miR-5588-5p, hsa-miR-5590-5p, hsa-miR-561-3p, hsa-miR-5684, hsa-miR-5692a, hsa-miR-5699-5p, hsa-miR-5703, hsa-miR-573, hsa-miR-574-5p, hsa-miR-576-3p, hsa-miR-580-3p, hsa-miR-582-3p, hsa-miR-588, hsa-miR-596, hsa-miR-602,
hsa-miR-6080, hsa-miR-6082, hsa-miR-6085, hsa-miR-6086, hsa-miR-6134, hsa-miR-618, hsa-miR-619-3p, hsa-miR-619-5p, hsa-miR-623, hsa-miR-637, hsa-miR-638, hsa-miR-641, hsa-miR-6501-3p, hsa-miR-6506-5p, hsa-miR-6513-3p, hsa-miR-654-5p, hsa-miR-656-3p, hsa-miR-660-3p, hsa-miR-664a-5p, hsa-miR-670-3p, hsa-miR-6727-3p, hsa-miR-6731-5p, hsa-miR-6733-5p, hsa-miR-6736-3p, hsa-miR-6739-5p,
hsa-miR-6740-5p, hsa-miR-6742-3p, hsa-miR-6743-5p, hsa-miR-6747-3p, hsa-miR-6749-3p, hsa-miR-6750-5p, hsa-miR-6756-3p, hsa-miR-6763-5p, hsa-miR-6768-3p, hsa-miR-6769a-5p, hsa-miR-6769b-5p, hsa-miR-6770-5p, hsa-miR-6779-3p, hsa-miR-6783-3p, hsa-miR-6787-3p, hsa-miR-6788-5p, hsa-miR-6789-5p, hsa-miR-6791-3p, hsa-miR-6792-3p, hsa-miR-6800-3p, hsa-miR-6802-3p, hsa-miR-6808-5p, hsa-miR-6813-5p, hsa-miR-6816-3p, hsa-miR-6820-3p,
hsa-miR-6822-5p, hsa-miR-6824-5p, hsa-miR-6825-5p, hsa-miR-6829-3p, hsa-miR-6832-3p, hsa-miR-6838-5p, hsa-miR-6840-3p, hsa-miR-6851-5p, hsa-miR-6852-5p, hsa-miR-6853-5p, hsa-miR-6867-5p, hsa-miR-6871-5p, hsa-miR-6878-5p, hsa-miR-6880-5p, hsa-miR-6882-3p, hsa-miR-6882-5p, hsa-miR-6884-3p, hsa-miR-6885-3p, hsa-miR-6886-3p, hsa-miR-6890-3p, hsa-miR-6893-5p, hsa-miR-7-5p, hsa-miR-7155-5p, hsa-miR-7157-5p, hsa-miR-7159-5p,
hsa-miR-765, hsa-miR-766-5p, hsa-miR-769-3p, hsa-miR-7845-5p, hsa-miR-7847-3p, hsa-miR-7851-3p, hsa-miR-7975, hsa-miR-7977, hsa-miR-8055, hsa-miR-8062, hsa-miR-8066, hsa-miR-8080, hsa-miR-8085, hsa-miR-8089, hsa-miR-8485, hsa-miR-873-5p, hsa-miR-885-3p, hsa-miR-892c-3p, hsa-miR-9-5p, hsa-miR-92a-2-5p, hsa-miR-92a-3p, hsa-miR-92b-3p, hsa-miR-93-3p, hsa-miR-93-5p, hsa-miR-939-5p,
hsa-miR-940, hsa-miR-95-5p, hsa-miR-9500, hsa-miR-98-5p
